Organism: Homo sapiens
Source: Enrichr library NCI-60 Cancer Cell Lines
Set type: genes highly expressed in a cancer cell line relative to other lines
Resource: http://biogps.org/downloads/

Genes (546):
GAD2, SEC63, DSC3, UBE2D2, TDG, DHFR, CYLC1, POMGNT1, EPB41L3, WASF3, HDAC2, CPSF6, ZNF512B, TAC1, BCORL1, ARHGAP44, XIST, RCN2, SCARB2, HOXA9, ZNF8, VWF, ISOC1, ZNF764, ZNF576,
SCYL3, BTBD1, NAA16, EMC6, BCL2L14, TSNAX, KIF23, SDHAF1, PIAS4, STAT2, ZNF230, CHMP5, BBS4, CUL3, DLG3, PIK3C2A, HNRNPD, LTN1, ETAA1, CASP8AP2, SNAPC3, ADSS2, RANBP17, HOXA10, ZFP30,
COL10A1, RBM3, WDR47, USP2, ZNF768, ZNF45, NUP153, KIF18B, ACTR6, ZNF236, ZNF146, ZMYM4, PRDX2, ZNF226, FECH, ZNF200, CD2AP, BRD2, ATP5F1A, ERI2, ADAMTS1, KATNA1, TEC, TRAPPC2, SUMO1,
CHODL, MBD5, FOXN3, WASF1, HR44, TLCD3A, ID4, HNRNPH3, ATP5PF, MDC1, PPP3CB, DLX2, PCSK6, RAI2, STK26, MED14, IRF7, SP2, PEBP1, TLE3, SRSF11, ZNF536, TMPRSS5, TXLNG, RPL27,
RMND5B, FDX1, TTC13, S100PBP, ZNF107, TSNAXIP1, ZNF518A, PRDM13, KMT5A, SUB1, AAMP, ZNF222, CCDC177, SCAND2P, SRP9, HOXD11, COX11, CDKN1B, INPP5E, PRPH, NKRF, UFL1, CETN3, PIGN, ADH7,
CPE, CHERP, HNF1A, RADX, NIPSNAP2, TJAP1, CEP290, PEAK1, MAP3K19, PAX2, CCNG1, ALMS1, STAT1, FZD3, KLHL7, ZRSR2, LOC92249, KCNMB4, SRSF2, MRPL12, CPT2, SENP6, SMC1A, CDC23, HOXA1,
RPS8, SLC17A7, TSPYL1, ACTMAP, BSDC1, GCA, PML, RNASEH2B, PSIP1, ALX3, IFIT2, CYP27B1, SPAST, FMR1, MATR3, TAF11, MLLT3, ENTR1, MYOC, SPEN, ZNF573, ENGASE, SRGAP3, FXR2, IFIT1,
KPNA2, MRS2, FBXL14, ACP1, BCAP29, SLC30A3, MPO, RIGI, CNIH4, SBF1, FASTKD3, PSMC3IP, ZNF711, FBXO21, RBBP7, RNPS1, CAMSAP1, ZNF529, ARMC8, CDC25A, DNA2, RNF38, GK2, ZDHHC13, ULK2,
PPIL2, FKTN, ALG13, SENP3, RFK, PITPNA, TMEM38B, MCM9, NUP88, ANKRD46, ANGEL2, HIPK1, CASP7, ASTN1, MAD2L1, TRAF3IP3, TMEM11, ADAP2, GNAL, CIAO1, ZNF778, LOC647288, MAGT1, UBA2, IFI6,
SRSF10, SP110, ADCK2, GSTA3, RBBP6, LIN37, ATG4B, ACADSB, ZNF516, HMGB3P1, HECA, CAMKMT, BBS9, YIPF4, RAB36, HIRA, PFAS, RPA2, INSR, ALAS2, RPL17, KLHL20, IFIT5, RHOT1, RSAD2,
FBXO38, PHKA1, PTPN13, BRAP, GATA2, RLN2, USP14, IRS4, INSM1, CHAF1A, GNPTAB, ZFR, GPR63, MAP1LC3C, BTF3, UBE2G2, LBR, SH3GL3, DZIP1, ZNF223, USP18, SCML2, YRDC, WDR45B, PHF2,
BRCA1, RECQL5, PHIP, MYO1F, SLC25A17, GLUL, YTHDC2, LRRC1, TSPAN12, B4GALT6, FUBP3, LOC282997, IRGQ, CDC34, TEDAR, ZCCHC8, RHD, ATP6V0A2, MMUT, EIF2AK1, RDH14, ISCA1, BTN2A1, PEX11A, URI1,
DNAJA1, APPL1, E2F3, THAP10, ELOVL4, GPRC5D, NKIRAS2, MYBBP1A, TRAPPC10, MED24, SMCHD1, GRK6, TOR1A, RRAGD, AFF2, BTG3, AMH, CNTNAP2, BMPR1A, HOXC6, ZNF37BP, HEY1, CDIPT, PUS7L, CAPN7,
HAUS6, FCGR2C, MYCBP, DYNC2LI1, ZNF267, CEP76, ORC3, JMJD4, ZCCHC10, PKIA, LSM14A, CCR5, SMNDC1, TEDC2, DMD, NFYB, ELAVL2, DHX34, C9orf40, MIS12, SART3, NFATC2IP, MATCAP2, MTF2, DAZAP1,
FAM184A, LOC220594, PLA2G10, ARID4B, UNC119B, ENTREP3, NUP133, PMAIP1, ICOSLG, PSTPIP2, RAB11FIP2, TESK1, ZC3H13, C8ORF60, HAO2, BTRC, HNRNPR, DOP1A, C1QBP, ZBTB18, VPS4B, TSPAN3, PAIP1, NUP62CL, HAUS5,
CENPQ, CAAP1, NCBP3, STXBP3, PPOX, UBE2B, JADE3, LRRC47, ATP5MC2, PLA2G3, HES1, NCKAP1, DHX40, GCC2, EFCAB14, HSPA1A, HEY2, CHUK, SNHG20, SH3GL2, PHF7, FBXO9, CD86, PRRG1, CEP68,
MTR, PDLIM4, MEP1B, GTPBP2, CKB, NTNG1, PPP2R5D, RPS14, HMGN4, BUB1, SLC7A9, RAB11FIP3, BRWD1, RAB14, PEX3, SMAP1, AIRIM, INHBC, CRLF3, PASK, ATXN10, DOCK9, EI24, ANOS1, RPAIN,
KDM6A, CASQ2, RBM42, BAK1, CHFR, DDX52, RTF1, NTRK2, CDK16, NOVA2, ANKRD6, GRM6, VPS13A, UBE2D1, FAM8A1, SEC61A2, CPEB3, NME5, TRD, MAGEF1, TRIM52, PUM1, OCRL, PRDM4, ZNF302,
PIN1, ENPP4, ESPL1, MTMR9, BRD1, YLPM1, NDOR1, DDX3X, INPP5B, SUMO4, WDR48, RAD51AP1, ISG15, SNRPB, C1D, CEP104, IFT22, NR3C2, ELAVL1, FBXO5, TRMT11, RNF138, SAYSD1, WIPI2, KCTD13,
PFKFB2, CDC40, HDDC2, PIN4, CYP3A43, SKIC3, DOLPP1, SERBP1, BCLAF1, SIRT5, ILF3, GRIN2B, EIF3A, RMC1, USP6, UTP18, SCAMP1, TPI1, IGFLR1, EIF1AX, OFD1, MC2R, ZNF142, F13A1, IFIH1,
TM2D3, ZBTB24, FBXO28, IFI44L, MPPE1, GPLD1, PHF8, MRM2, AKAP17A, KDM4B, CAND1, RAB9A, MAGOH2P, MIS18A, ZNF227, MAP1A, ARID3B, SMARCA4, JUN, SUGP1, ZNF571, PLAG1, SLC19A1, USP9X, LOC100288387,
ZNF43, SON, TAF5, XKR8, SRSF9, AGK, MAP2K4, WBP11, MARK1, HERC5, YTHDF2, ZNF136, DICER1, UBE2G1, KIFBP, EP300, SMIM8, YEATS4, RANBP2, SCML1, SMARCE1

Gene set: HEK293
